Generalized muscle weakness
Homo sapiens, Human Phenotype Ontology gene annotations

Generalized weakness or decreased strength of the muscles, affecting both distal and proximal musculature.

Identifier: HP:0003324
Synonyms: Generalised muscle weakness; Generalised weakness; Generalized weakness; Muscle weakness, diffuse; Muscle weakness, generalised; Muscle weakness, generalized
Parent terms: is a Muscle weakness

Genes with this phenotype in their diseases (122):
- SOD1 (superoxide dismutase 1): Amyotrophic lateral sclerosis (ORPHA:803, very frequent)
- UBQLN2 (ubiquilin 2): Amyotrophic lateral sclerosis (ORPHA:803, very frequent)
- FKTN (fukutin): Congenital muscular dystrophy without intellectual disability (ORPHA:370980, frequent); muscular dystrophy-dystroglycanopathy type B4 (OMIM:613152, 1/1)
- CRPPA (CDP-L-ribitol pyrophosphorylase A): Congenital muscular dystrophy without intellectual disability (ORPHA:370980, frequent)
- ACTA1 (actin alpha 1, skeletal muscle): congenital myopathy 2B (OMIM:620265, 3/3); Intermediate nemaline myopathy (ORPHA:171433, very frequent); congenital myopathy 2c, severe infantile, autosomal dominant (OMIM:620278, 3/3); 2 more
- FGF23 (fibroblast growth factor 23): autosomal dominant hypophosphatemic rickets (OMIM:193100)
- OPTN (optineurin): Amyotrophic lateral sclerosis (ORPHA:803, very frequent)
- NEFH (neurofilament heavy chain): Amyotrophic lateral sclerosis (ORPHA:803, very frequent)
- ATXN2 (ataxin 2): Amyotrophic lateral sclerosis (ORPHA:803, very frequent)
- RYR1 (ryanodine receptor 1): congenital multicore myopathy with external ophthalmoplegia (OMIM:255320, 1/1); Moderate multiminicore disease with hand involvement (ORPHA:178145, frequent); central core myopathy (OMIM:117000)
- BAG3 (BAG cochaperone 3): myofibrillar myopathy 6 (OMIM:612954, 1/3)
- ABCB6 (ATP binding cassette subfamily B member 6 (LAN blood group)): familial pseudohyperkalemia (OMIM:609153)
- AGK (acylglycerol kinase): Sengers syndrome (OMIM:212350, 1/2)
- MUSK (muscle associated receptor tyrosine kinase): congenital myasthenic syndrome 9 (OMIM:616325, 1/1)
- MDGA2 (MAM domain containing glycosylphosphatidylinositol anchor 2): developmental and epileptic encephalopathy 122 (OMIM:621608, 1/1)
- COLQ (collagen like tail subunit of asymmetric acetylcholinesterase): Synaptic congenital myasthenic syndrome (ORPHA:98915, very frequent); congenital myasthenic syndrome 5 (OMIM:603034, 1/6)
- HADHB (hydroxyacyl-CoA dehydrogenase trifunctional multienzyme complex subunit beta): Mitochondrial trifunctional protein deficiency (ORPHA:746, occasional)
- KCNJ1 (potassium inwardly rectifying channel subfamily J member 1): Bartter disease type 2 (OMIM:241200)
- CAVIN1 (caveolae associated protein 1): congenital generalized lipodystrophy type 4 (OMIM:613327)
- PRRT2 (proline rich transmembrane protein 2): Paroxysmal non-kinesigenic dyskinesia (ORPHA:98810, occasional)
- VAPB (VAMP associated protein B and C): Amyotrophic lateral sclerosis (ORPHA:803, very frequent)
- SDHAF1 (succinate dehydrogenase complex assembly factor 1): Isolated succinate-CoQ reductase deficiency (ORPHA:3208, frequent)
- LRP12 (LDL receptor related protein 12): Amyotrophic lateral sclerosis (ORPHA:803, very frequent)
- CCND1 (cyclin D1): Multiple myeloma (ORPHA:29073, frequent)
- LAMB2 (laminin subunit beta 2): Synaptic congenital myasthenic syndrome (ORPHA:98915, very frequent)
- GLE1 (GLE1 RNA export mediator): Amyotrophic lateral sclerosis (ORPHA:803, very frequent)
- RAPSN (receptor associated protein of the synapse): congenital myasthenic syndrome 11 (OMIM:616326, 1/4)
- SLC16A2 (solute carrier family 16 member 2): Allan-Herndon-Dudley syndrome (ORPHA:59, occasional)
- DAO (D-amino acid oxidase): Amyotrophic lateral sclerosis (ORPHA:803, very frequent)
- POLG (DNA polymerase gamma, catalytic subunit): mitochondrial DNA depletion syndrome 4b (OMIM:613662); sensory ataxic neuropathy, dysarthria, and ophthalmoparesis (OMIM:607459)
- COL13A1 (collagen type XIII alpha 1 chain): Synaptic congenital myasthenic syndrome (ORPHA:98915, very frequent)
- HACD1 (3-hydroxyacyl-CoA dehydratase 1): Congenital fiber-type disproportion myopathy (ORPHA:2020, occasional)
- FKRP (fukutin related protein): muscular dystrophy-dystroglycanopathy type B5 (OMIM:606612, 9/9); Congenital muscular dystrophy without intellectual disability (ORPHA:370980, frequent)
- COL6A3 (collagen type VI alpha 3 chain): Ullrich congenital muscular dystrophy (ORPHA:75840, very frequent)
- SDHB (succinate dehydrogenase complex iron sulfur subunit B): Isolated succinate-CoQ reductase deficiency (ORPHA:3208, frequent)
- AARS2 (alanyl-tRNA synthetase 2, mitochondrial): combined oxidative phosphorylation defect type 8 (OMIM:614096, 1/2)
- LDB3 (LIM domain binding 3): Late-onset distal myopathy, Markesbery-Griggs type (ORPHA:98912, very rare)
- POMT2 (protein O-mannosyltransferase 2): muscular dystrophy-dystroglycanopathy (congenital with impaired intellectual development), type B, 2 (OMIM:613156, 14/14)
- GLT8D1 (glycosyltransferase 8 domain containing 1): Amyotrophic lateral sclerosis (ORPHA:803, very frequent)
- MYL2 (myosin light chain 2): Congenital fiber-type disproportion myopathy (ORPHA:2020, occasional); myopathy, myofibrillar, 12, infantile-onset, with cardiomyopathy (OMIM:619424, 13/13)
- CAPN3 (calpain 3): Calpain-3-related limb-girdle muscular dystrophy R1 (ORPHA:267, very frequent)
- MATR3 (matrin 3): Amyotrophic lateral sclerosis (ORPHA:803, very frequent)
- PRPH (peripherin): Amyotrophic lateral sclerosis (ORPHA:803, very frequent)
- LMOD3 (leiomodin 3): nemaline myopathy 10 (OMIM:616165, 21/21)
- DCTN1 (dynactin subunit 1): Amyotrophic lateral sclerosis (ORPHA:803, very frequent)
- SELENON (selenoprotein N): rigid spine muscular dystrophy 1 (OMIM:602771); Congenital fiber-type disproportion myopathy (ORPHA:2020, occasional)
- ACY1 (aminoacylase 1): Aminoacylase 1 deficiency (ORPHA:137754, frequent)
- COL6A1 (collagen type VI alpha 1 chain): Ullrich congenital muscular dystrophy (ORPHA:75840, very frequent)
- HADHA (hydroxyacyl-CoA dehydrogenase trifunctional multienzyme complex subunit alpha): Mitochondrial trifunctional protein deficiency (ORPHA:746, occasional); mitochondrial trifunctional protein deficiency 1 (OMIM:609015)
- CHRND (cholinergic receptor nicotinic delta subunit): congenital myasthenic syndrome 3A (OMIM:616321, 1/1)
- MTM1 (myotubularin 1): X-linked myotubular myopathy (OMIM:310400)
- FIG4 (FIG4 phosphoinositide 5-phosphatase): Amyotrophic lateral sclerosis (ORPHA:803, very frequent)
- FXYD2 (FXYD domain containing ion transport regulator 2): renal hypomagnesemia 2 (OMIM:154020)
- ORAI1 (ORAI calcium release-activated calcium modulator 1): myopathy, tubular aggregate, 2 (OMIM:615883, 5/6)
- PLEC (plectin): Plectin-related limb-girdle muscular dystrophy R17 (ORPHA:254361, occasional); autosomal recessive limb-girdle muscular dystrophy type 2Q (OMIM:613723)
- TAF15 (TATA-box binding protein associated factor 15): Amyotrophic lateral sclerosis (ORPHA:803, very frequent)
- TARDBP (TAR DNA binding protein): Amyotrophic lateral sclerosis (ORPHA:803, very frequent)
- COA8 (cytochrome c oxidase assembly factor 8): Non-progressive predominantly posterior cavitating leukoencephalopathy with peripheral neuropathy (ORPHA:436271, frequent)
- SLC25A4 (solute carrier family 25 member 4): progressive external ophthalmoplegia with mitochondrial DNA deletions, autosomal dominant 2 (OMIM:609283)
- SLC12A3 (solute carrier family 12 member 3): Gitelman syndrome (OMIM:263800)
- TTN (titin): early-onset myopathy with fatal cardiomyopathy (OMIM:611705, 5/5)
- SQSTM1 (sequestosome 1): Amyotrophic lateral sclerosis (ORPHA:803, very frequent)
- ACAD9 (acyl-CoA dehydrogenase family member 9): Acyl-CoA dehydrogenase 9 deficiency (ORPHA:99901, frequent)
- MEGF10 (multiple EGF like domains 10): congenital myopathy 10B (OMIM:620249, 1/1)
- POMT1 (protein O-mannosyltransferase 1): Congenital muscular dystrophy without intellectual disability (ORPHA:370980, frequent)
- TPM3 (tropomyosin 3): Intermediate nemaline myopathy (ORPHA:171433, very frequent); congenital myopathy 4B, autosomal recessive (OMIM:609284); Congenital fiber-type disproportion myopathy (ORPHA:2020, occasional); 1 more
- CHMP2B (charged multivesicular body protein 2B): Amyotrophic lateral sclerosis (ORPHA:803, very frequent)
- SPTLC1 (serine palmitoyltransferase long chain base subunit 1): amyotrophic lateral sclerosis 27, juvenile (OMIM:620285, 3/3)
- DNAJB6 (DnaJ heat shock protein family (Hsp40) member B6): DNAJB6-related limb-girdle muscular dystrophy D1 (ORPHA:34516, very frequent)
- UBA1 (ubiquitin like modifier activating enzyme 1): Infantile-onset X-linked spinal muscular atrophy (ORPHA:1145, occasional)
- MEN1 (menin 1): Insulinoma (ORPHA:97279, frequent)
- GAA (alpha glucosidase): Pompe disease, late-onset (OMIM:621314, 4/4); Glycogen storage disease due to acid maltase deficiency, infantile onset (ORPHA:308552, frequent)
- COL12A1 (collagen type XII alpha 1 chain): Ullrich congenital muscular dystrophy (ORPHA:75840, very frequent); Myopathic Ehlers-Danlos syndrome (ORPHA:536516, frequent)
- CLCNKB (chloride voltage-gated channel Kb): Bartter disease type 3 (OMIM:607364)
- TREM2 (triggering receptor expressed on myeloid cells 2): Amyotrophic lateral sclerosis (ORPHA:803, very frequent)
- KLHL41 (kelch like family member 41): Intermediate nemaline myopathy (ORPHA:171433, very frequent)
- SLC2A3 (solute carrier family 2 member 3): Huntington disease (ORPHA:399, frequent)
- IBA57 (iron-sulfur cluster assembly factor IBA57): multiple mitochondrial dysfunctions syndrome 3 (OMIM:615330, 1/2)
- TWNK (twinkle mtDNA helicase): sensory ataxic neuropathy, dysarthria, and ophthalmoparesis (OMIM:607459)
- DSE (dermatan sulfate epimerase): Ehlers-Danlos syndrome, musculocontractural type 2 (OMIM:615539, 1/1)
- YY1 (YY1 transcription factor): Insulinoma (ORPHA:97279, frequent)
- ERBB4 (erb-b2 receptor tyrosine kinase 4): Amyotrophic lateral sclerosis (ORPHA:803, very frequent)
- CHRNA1 (cholinergic receptor nicotinic alpha 1 subunit): myasthenic syndrome, congenital, 1A, slow-channel (OMIM:601462, 2/4); myasthenic syndrome, congenital, 1B, fast-channel (OMIM:608930)
- RANBP2 (RAN binding protein 2): Familial acute necrotizing encephalopathy (ORPHA:88619, frequent)
- PLA2G6 (phospholipase A2 group VI): neurodegeneration with brain iron accumulation 2A (OMIM:256600)
- ANXA11 (annexin A11): Amyotrophic lateral sclerosis (ORPHA:803, very frequent)
- CCNF (cyclin F): Amyotrophic lateral sclerosis (ORPHA:803, very frequent)
- CHCHD10 (coiled-coil-helix-coiled-coil-helix domain containing 10): Amyotrophic lateral sclerosis (ORPHA:803, very frequent)
- NEB (nebulin): nemaline myopathy 2 (OMIM:256030); Intermediate nemaline myopathy (ORPHA:171433, very frequent)
- ADCY5 (adenylate cyclase 5): dyskinesia with orofacial involvement, autosomal dominant (OMIM:606703, 1/2)
- POMGNT1 (protein O-linked mannose N-acetylglucosaminyltransferase 1 (beta 1,2-)): muscular dystrophy-dystroglycanopathy (congenital with brain and eye anomalies), type A3 (OMIM:253280)
- PLOD1 (procollagen-lysine,2-oxoglutarate 5-dioxygenase 1): Kyphoscoliotic Ehlers-Danlos syndrome due to lysyl hydroxylase 1 deficiency (ORPHA:1900, occasional)
- FUS (FUS DNA/RNA binding protein): Amyotrophic lateral sclerosis (ORPHA:803, very frequent)
- MYH7 (myosin heavy chain 7): myopathy, myosin storage, autosomal dominant (OMIM:608358)
- MAP3K20 (mitogen-activated protein kinase kinase kinase 20): Congenital fiber-type disproportion myopathy (ORPHA:2020, occasional)
- PIGN (phosphatidylinositol glycan anchor biosynthesis class N): Multiple congenital anomalies-hypotonia-seizures syndrome (ORPHA:280633, occasional)
- AIFM1 (apoptosis inducing factor mitochondria associated 1): Severe X-linked mitochondrial encephalomyopathy (ORPHA:238329, very frequent)
- UNC13A (unc-13 homolog A): neurodevelopmental disorder with hypotonia, epilepsy, and absent speech (OMIM:621455, 1/1); Amyotrophic lateral sclerosis (ORPHA:803, very frequent)
- SDHA (succinate dehydrogenase complex flavoprotein subunit A): Isolated succinate-CoQ reductase deficiency (ORPHA:3208, frequent)
- ATP13A2 (ATPase cation transporting 13A2): Kufor-Rakeb syndrome (ORPHA:306674, occasional)
- TBK1 (TANK binding kinase 1): Amyotrophic lateral sclerosis (ORPHA:803, very frequent)
- PFN1 (profilin 1): Amyotrophic lateral sclerosis (ORPHA:803, very frequent)
- MYH2 (myosin heavy chain 2): myopathy, proximal, and ophthalmoplegia (OMIM:605637)
- TPM2 (tropomyosin 2): Congenital fiber-type disproportion myopathy (ORPHA:2020, occasional)
- ITGA7 (integrin subunit alpha 7): Congenital fiber-type disproportion myopathy (ORPHA:2020, occasional)
- COL6A2 (collagen type VI alpha 2 chain): Ullrich congenital muscular dystrophy (ORPHA:75840, very frequent); Ullrich congenital muscular dystrophy 1B (OMIM:620727, 3/6)
- SDHD (succinate dehydrogenase complex subunit D): Isolated succinate-CoQ reductase deficiency (ORPHA:3208, frequent)
- MORC2 (MORC family CW-type zinc finger 2): Autosomal dominant Charcot-Marie-Tooth disease type 2Z (ORPHA:466768, occasional)
- RNU12 (RNA, U12 small nuclear): autosomal recessive spinocerebellar ataxia 33 (OMIM:620208, 6/6)
- HTT (huntingtin): Huntington disease (ORPHA:399, frequent)
- PNKD (PNKD metallo-beta-lactamase domain containing): Paroxysmal non-kinesigenic dyskinesia (ORPHA:98810, occasional)
- CFAP410 (cilia and flagella associated protein 410): Amyotrophic lateral sclerosis (ORPHA:803, very frequent)
- SCN4A (sodium voltage-gated channel alpha subunit 4): congenital myopathy 22A, classic (OMIM:620351, 1/1)
- SLC12A1 (solute carrier family 12 member 1): Bartter disease type 1 (OMIM:601678)
- ANG (angiogenin): Amyotrophic lateral sclerosis (ORPHA:803, very frequent)
- HNRNPA1 (heterogeneous nuclear ribonucleoprotein A1): Amyotrophic lateral sclerosis (ORPHA:803, very frequent)
- DMD (dystrophin): Symptomatic form of muscular dystrophy of Duchenne and Becker in female carriers (ORPHA:206546, occasional)
- NEK1 (NIMA related kinase 1): Amyotrophic lateral sclerosis (ORPHA:803, very frequent)
- MYL1 (myosin light chain 1): congenital myopathy with reduced type 2 muscle fibers (OMIM:618414, 1/2)
- SLC52A3 (solute carrier family 52 member 3): Brown-Vialetto-van Laere syndrome 1 (OMIM:211530, 1/9)
- VCP (valosin containing protein): Spastic paraplegia-Paget disease of bone syndrome (ORPHA:329475, obligate); Amyotrophic lateral sclerosis (ORPHA:803, very frequent)
- EXOSC9 (exosome component 9): pontocerebellar hypoplasia, type 1D (OMIM:618065, 2/3)
